# LA16c-358B7.3

Organism: Homo sapiens
Source: miEAA, NPInter mature

microRNAs (12):
hsa-miR-106a-3p hsa-miR-125a-3p hsa-miR-125b-5p hsa-miR-204-3p hsa-miR-211-3p hsa-miR-3184-3p hsa-miR-331-3p hsa-miR-423-5p hsa-miR-4319 hsa-miR-485-3p hsa-miR-532-3p hsa-miR-6884-5p
